Disease: coloboma, ocular, with or without hearing impairment, cleft lip/palate, and/or impaired intellectual development
Species: Homo sapiens
Database: GenCC gene-disease validity submissions
Identifier: MONDO:0007355

Genes (1):
- YAP1 (Yes1 associated transcriptional regulator): strong (autosomal dominant, Labcorp Genetics (formerly Invitae)) PMID:16354681 PMID:24462371; supportive (autosomal dominant, Orphanet) PMID:24462371; strong (autosomal dominant, G2P) PMID:24462371 PMID:27267789; strong (autosomal dominant, PanelApp Australia) PMID:24462371 PMID:27267789
